Phenotype: abnormal vertebrae morphology
Species: Mus musculus
Database: Mouse Genome Informatics, Mammalian Phenotype annotations of single-gene genotypes
Description: any structural anomaly of the bony segments of the spinal column
Identifier: MP:0000137
Parent terms: is a abnormal vertebral column morphology
Child terms with annotated genes: absent vertebrae (6); abnormal vertebral body morphology (71); abnormal presacral vertebrae morphology (251); abnormal caudal vertebrae morphology (107); vertebral transformation (121); abnormal sacral vertebrae morphology (81); abnormal vertebral arch morphology (182); vertebral fusion (182); small vertebrae (18); abnormal vertebrae number (100); abnormal vertebrae development (69); hemivertebra (7); abnormal vertebrae shape (13); decreased bone mineral density of vertebrae (13); increased bone mineral density of vertebrae (9)
Further genes annotated only to more specific terms: 445

Genes whose perturbation gives this phenotype (156):
- Acan: Acan<cmd>/Acan<cmd> PMID:632744
- Acp5: Acp5<tm1Ahdm>/Acp5<tm1Ahdm> PMID:8898228
- Adamts17: Adamts17<tm1.2Taks>/Adamts17<tm1.2Taks> PMID:31201465
- Adamts6 (ADAM metallopeptidase with thrombospondin type 1 motif 6): Adamts6<b2b1879.1Clo>/Adamts6<b2b1879.1Clo>; Adamts6<b2b2029Clo>/Adamts6<b2b2029Clo>; Adamts6<b2b2228Clo>/Adamts6<b2b2228Clo>; 5 more
- am: am/am
- Antxr1: Antxr1<tm1.2Bstc>/Antxr1<tm1.2Bstc> PMID:19622764
- Ap4e1 (adaptor-related protein complex AP-4, epsilon 1): Ap4e1<tm1b(KOMP)Wtsi>/Ap4e1<tm1b(KOMP)Wtsi>
- Apaf1 (apoptotic peptidase activating factor 1): Apaf1<fog>/Apaf1<ytj> PMID:23892366
- Arid5b: Arid5b<Gt(ROSA)75Sor>/Arid5b<Gt(ROSA)75Sor> PMID:17143286
- Asb5: Asb5<em1(IMPC)Ccpcz>/Asb5<em1(IMPC)Ccpcz>
- Atp7a: Atp7a<Mo-dp2>/Atp7a<+>
- Atpaf2: Atpaf2<tm1a(KOMP)Wtsi>/Atpaf2<+>
- Axin1: Axin1<Fu>/Axin1<+> PMID:17246824; Axin1<Fu>/Axin1<Fu> PMID:17246824; Axin1<Fu-ki>/Axin1<+>
- Barx2: Barx2<tm1b(EUCOMM)Hmgu>/Barx2<tm1b(EUCOMM)Hmgu>
- Bmi1: Bmi1<tm1Brn>/Bmi1<tm1Brn> PMID:18366140
- Bmp5: Bmp5<se>/Bmp5<se> PMID:7710253; Bmp5<se>/Bmp5<se> PMID:24539717
- Bmp7: Bmp7<Tg(BCL2)114Cro>/Bmp7<Tg(BCL2)114Cro> PMID:9013703
- Btbd3: Btbd3<tm1b(EUCOMM)Hmgu>/Btbd3<tm1b(EUCOMM)Hmgu>
- Calb1: Calb1<em1(IMPC)Ccpcz>/Calb1<em1(IMPC)Ccpcz>
- Ccd: Ccd/Ccd<+> PMID:8270769
- Ccn2: Ccn2<tm1Kml>/Ccn2<tm1Kml> PMID:12736220; Ccn2<tm1Mga>/Ccn2<tm1Mga> PMID:19131512
- Cdkn1c: Cdkn1c<tm1Kat>/Cdkn1c<+> PMID:19276117
- Cer1 (cerberus 1, DAN family BMP antagonist): Cer1<em1(IMPC)Ccpcz>/Cer1<em1(IMPC)Ccpcz>
- Chst11: Chst11<Gt(PT-1)1Wran>/Chst11<Gt(PT-1)1Wran> PMID:16079159
- Cilk1 (ciliogenesis associated kinase 1): Cilk1<tm1.1Zfu>/Cilk1<tm1.1Zfu> PMID:29098359
- Clec3b: Clec3b<tm1Umw>/Clec3b<tm1Umw> PMID:11604516
- Cnpy2: Cnpy2<em1(IMPC)Wtsi>/Cnpy2<em1(IMPC)Wtsi>
- Col2a1: Col2a1<tm1(SOX9)Crm>/Col2a1<+> PMID:15132997; Col2a1<Rgsc856>/Col2a1<Rgsc856> PMID:21538020
- Colec10: Colec10<em2(IMPC)Tcp>/Colec10<em2(IMPC)Tcp>
- Cpap: Cpap<tm1a(EUCOMM)Wtsi>/Cpap<tm1a(EUCOMM)Wtsi> PMID:23166506; Cpap<tm1a(EUCOMM)Wtsi>/Cpap<tm1a(EUCOMM)Wtsi>
- Cplane1 (ciliogenesis and planar polarity effector 1): Cplane1<b2b012Clo>/Cplane1<b2b012Clo> PMID:25877302
- Cpt2: Cpt2<tm1b(KOMP)Wtsi>/Cpt2<+>
- Crebbp: Crebbp<tm1Sis>/Crebbp<+> PMID:9294190
- crf9: crf9/crf9 PMID:12955145
- Cul9: Cul9<em1(IMPC)Ccpcz>/Cul9<em1(IMPC)Ccpcz>
- cy (crinkly tail): cy/cy PMID:536693
- Cyp26a1: Cyp26a1<tm1.1Ptk>/Cyp26a1<tm1.1Ptk> PMID:11157778
- Cyp27b1: Cyp27b1<tm1b(EUCOMM)Hmgu>/Cyp27b1<tm1b(EUCOMM)Hmgu>
- Dact1: Dact1<tm1.1Bnrc>/Dact1<tm1.1Bnrc> PMID:19701191; Dact1<tm1Yegc>/Dact1<tm1Yegc> PMID:20145239
- Dbn1: Dbn1<tm1b(KOMP)Wtsi>/Dbn1<+>
- Dcaf15 (DDB1 and CUL4 associated factor 15): Dcaf15<tm1a(EUCOMM)Hmgu>/Dcaf15<tm1a(EUCOMM)Hmgu>
- Dcdc2c: Dcdc2c<tm1a(KOMP)Wtsi>/Dcdc2c<tm1a(KOMP)Wtsi>
- Dchs1: Dchs1<tm1.2Irv>/Dchs1<tm1.2Irv> PMID:21303848
- Dhx35: Dhx35<tm1b(EUCOMM)Wtsi>/Dhx35<tm1b(EUCOMM)Wtsi>
- Dll1: Dll1<tm1.1Mjo>/Dll1<+> PMID:22484060
- Dll3: Dll3<pu>/Dll3<pu> PMID:9662403; Dll3<tm1Rbe>/Dll3<tm1Rbe> PMID:11923214; Dll3<oma>/Dll3<oma> PMID:15153675; 2 more
- dm: dm/dm
- Dmrt2: Dmrt2<tm1Rjo>/Dmrt2<tm1Rjo> PMID:16387292
- Dnm3os: Dnm3os<tm1Tkk>/Dnm3os<tm1Tkk> PMID:18985749
- Duoxa2: Duoxa2<tm1b(KOMP)Wtsi>/Duoxa2<tm1b(KOMP)Wtsi>
- Dvl2: Dvl2<tm1Awb>/Dvl2<tm1Awb> PMID:12421720
- Enpp1 (ectonucleotide pyrophosphatase/phosphodiesterase 1): Enpp1<ttw>/Enpp1<ttw> PMID:8055108; Enpp1<em1(IMPC)Ccpcz>/Enpp1<em1(IMPC)Ccpcz>
- Esr1: Esr1<tm1Ksk>/Esr1<tm1Ksk> PMID:14753739
- f: f/f
- Fam20c: Fam20c<tm1Lex>/Fam20c<tm1Lex> PMID:22732358
- Fat4: Fat4<tm1.1Hmc>/Fat4<tm1.1Hmc> PMID:21303848
- Fgf20: Fgf20<em1(IMPC)Ccpcz>/Fgf20<em1(IMPC)Ccpcz>
- Fgf23: Fgf23<tm1Blan>/Fgf23<tm1Blan> PMID:15579309
- Fgfr1: Fgfr1<tm6.1Jrt>/Fgfr1<tm6.1Jrt> PMID:9694798; Fgfr1<tm1Jrt>/Fgfr1<tm6.1Jrt> PMID:9694798
- Fgfr2: Fgfr2<m1Sgg>/Fgfr2<m1Sgg> PMID:20503384
- Fgfr3: Fgfr3<tm1Led>/Fgfr3<tm1Led> PMID:8601314; Fgfr3<tm1Dor>/Fgfr3<tm1Dor> PMID:25852647; Fgfr3<tm3.1Llm>/Fgfr3<+> PMID:37345656
- Fgfrl1: Fgfrl1<tm1.1Ptew>/Fgfrl1<tm1.1Ptew> PMID:19383940
- Fosl2: Fosl2<tm1Wag>/Fosl2<tm1Wag> PMID:15509771
- Fras1: Fras1<em1(IMPC)Ccpcz>/Fras1<+>
- Gdf11: Gdf11<tm1Sjl>/Gdf11<tm1Sjl> PMID:10391213
- Gli3: Gli3<tm1Urt>/Gli3<tm1Urt> PMID:11978771
- Grhl3: Grhl3<tm1Jane>/Grhl3<tm1Jane> PMID:14608380
- H13: H13<tm1b(KOMP)Wtsi>/H13<tm1b(KOMP)Wtsi>
- Haao (3-hydroxyanthranilate 3,4-dioxygenase): Haao<em1Dunw>/Haao<em1Dunw> PMID:28792876
- Hat1: Hat1<tm1.1Mrpa>/Hat1<tm1.1Mrpa> PMID:23754951
- Hbs1l: Hbs1l<tm1a(KOMP)Wtsi>/Hbs1l<tm1a(KOMP)Wtsi> PMID:30707697
- Hdac4: Hdac4<tm1Eno>/Hdac4<tm1Eno> PMID:15537544
- Hes7: Hes7<tm1Kag>/Hes7<tm1Kag> PMID:11641270; Hes7<tm1Kag>/Hes7<tm2.1Dihz> PMID:22326607; Hes7<tm3.1Dihz>/Hes7<tm3.1Dihz> PMID:22326607; 4 more
- Hip1: Hip1<em1(IMPC)Hmgu>/Hip1<em1(IMPC)Hmgu>
- Hoxa5: Hoxa5<tm1Rob>/Hoxa5<tm1Rob> PMID:7901120
- Hoxb5: Hoxb5<tm1Mrc>/Hoxb5<tm1Mrc> PMID:7828847
- Hoxb6: Hoxb6<tm1Mrc>/Hoxb6<tm1Mrc> PMID:7828847
- Hoxc: Hoxc<tm1Nogu>/Hoxc<tm1Nogu> PMID:10753520
- Hoxc8: Hoxc8<tm1Phb>/Hoxc8<tm1Phb> PMID:11311170
- Ids: Ids<tm1Muen>/Y PMID:17876721
- Idua: Idua<tm1Clk>/Idua<tm1Clk> PMID:9660052
- Il11: Il11<tm1Moto>/Il11<tm1Moto> PMID:36424386
- Il2ra: Il2ra<tm1b(EUCOMM)Wtsi>/Il2ra<tm1b(EUCOMM)Wtsi>
- Itgb1bp1: Itgb1bp1<tm1Ref>/Itgb1bp1<tm1Ref> PMID:17567669
- Jsr: Jsr/Jsr<+>; Jsr/Jsr<+> PMID:10051313
- Kat6a: Kat6a<tm1Avo>/Kat6a<tm1Avo> PMID:22921202
- Kl: Kl<ecalc1>/Kl<ecalc1> PMID:25860694
- Klf7: Klf7<tm1b(EUCOMM)Hmgu>/Klf7<+>
- Kynu: Kynu<em1Dunw>/Kynu<em1Dunw> PMID:28792876
- Lfng: Lfng<tm1Grid>/Lfng<tm1Grid> PMID:9690472; Lfng<tm1Rjo>/Lfng<tm1Rjo> PMID:22095884
- Lrig3: Lrig3<em1(IMPC)Ccpcz>/Lrig3<em1(IMPC)Ccpcz>
- Lrp6: Lrp6<Cd>/Lrp6<+>; Lrp6<Cd>/Lrp6<Cd>; Lrp6<rs>/Lrp6<rs> PMID:15469977
- Lrrk1: Lrrk1<tm1b(KOMP)Wtsi>/Lrrk1<tm1b(KOMP)Wtsi>
- Map3k4: Map3k4<tm1Glj>/Map3k4<tm1Glj> PMID:16199873; Map3k4<tm1Glj>/Map3k4<+> PMID:16199873
- Mesp2: Mesp2<tm1Ysa>/Mesp2<tm1Ysa> PMID:9242490; Mesp2<tm10Ysa>/Mesp2<tm10Ysa> PMID:16996494; Mesp2<tm11Ysa>/Mesp2<tm11Ysa> PMID:16996494; 5 more
- Mex3b: Mex3b<tm1b(KOMP)Wtsi>/Mex3b<tm1b(KOMP)Wtsi>
- Mtch2: Mtch2<tm1b(EUCOMM)Hmgu>/Mtch2<+>
- Mycn: Mycn<tm1Nagy>/Mycn<tm2.1Nagy> PMID:9635194
- Mysm1 (myb-like, SWIRM and MPN domains 1): Mysm1<tm1a(KOMP)Wtsi>/Mysm1<tm1a(KOMP)Wtsi>
- Nacc1: Nacc1<tm1.1Jlwa>/Nacc1<tm1.1Jlwa> PMID:23922682; Nacc1<tm1.1Jlwa>/Nacc1<+> PMID:23922682
- Ndc1 (NDC1 transmembrane nucleoporin): Ndc1<sks>/Ndc1<sks> PMID:3220432
- Nkx3-2: Nkx3-2<tm1.1Tlu>/Nkx3-2<tm1.1Tlu> PMID:10572046; Nkx3-2<tm1Bobh>/Nkx3-2<tm1Bobh> PMID:10449756; Nkx3-2<tm1Tlu>/Nkx3-2<tm1Tlu> PMID:10572046; 1 more
- Notch1: Notch1<tm2.1Rko>/Notch1<+> PMID:22484060; Notch1<tm1b(EUCOMM)Hmgu>/Notch1<+>
- Noto: Noto<tc>/Noto<tc> PMID:13837681
- Npr3: Npr3<lgj>/Npr3<lgj> PMID:10468599; Npr3<lgj-2J>/Npr3<lgj-2J> PMID:10468599; Npr3<stri>/Npr3<stri> PMID:10468599; 1 more
- Nrarp: Nrarp<tm1Ybes>/Nrarp<tm1Ybes> PMID:21795391
- Pax1: Pax1<Un-s>/Pax1<Un-s> PMID:8187635; Pax1<un-i>/Pax1<un-i> PMID:16093716; Pax1<un-ex>/Pax1<un-ex> PMID:7875377; 2 more
- Pds5a: Pds5a<Gt(RRM243)Byg>/Pds5a<Gt(RRM243)Byg> PMID:19412548
- Phc1: Phc1<tm1Os>/Phc1<tm1Os> PMID:9367423; Phc1<tm1Os>/Phc1<tm1Os> PMID:16024804
- Phex: Phex<Hpr>/Y PMID:22161748; Phex<Hpr>/Phex<+> PMID:22161748
- Pkd1: Pkd1<tm1Rsa>/Pkd1<tm1Rsa> PMID:11593033
- Plekhm1: Plekhm1<tm1b(EUCOMM)Hmgu>/Plekhm1<tm1b(EUCOMM)Hmgu>
- Prkd3: Prkd3<Gt(OST191038)Lex>/Prkd3<Gt(OST191038)Lex>
- Prrx1: Prrx1<tm1Tex>/Prrx1<tm1Tex> PMID:9729491
- Psen1: Psen1<tm2Psgh>/Psen1<tm2Psgh> PMID:11804702
- Psip1: Psip1<Gt(betageo)1Hgs>/Psip1<Gt(betageo)1Hgs> PMID:16980622
- Pstpip2 (proline-serine-threonine phosphatase-interacting protein 2): Pstpip2<em1(IMPC)Tcp>/Pstpip2<em1(IMPC)Tcp>
- Ptk7: Ptk7<chz>/Ptk7<chz> PMID:20704721
- Qrfpr: Qrfpr<tm1Lex>/Qrfpr<tm1Lex> PMID:16382160
- Rcan2: csp2/csp2 PMID:11818962
- Ring1: Ring1<tm1Mvi>/Ring1<tm1Mvi> PMID:11060235; Ring1<tm1Mvi>/Ring1<+> PMID:11060235
- Ripply2: Ripply2<tm1Asas>/Ripply2<tm1Asas> PMID:17531978; Ripply2<tm1.1Ysa>/Ripply2<tm1.1Ysa> PMID:20346937
- Ror2: Ror2<tm1Gdy>/Ror2<tm1Gdy> PMID:18353862; Ror2<tm1Ymi>/Ror2<tm1Ymi> PMID:14745966; Ror2<tm1Anec>/Ror2<tm1Anec> PMID:18353862
- Runx2: Runx2<em1(IMPC)Rbrc>/Runx2<+>
- Scs: Scs/Scs; Scs/+
- Sgpl1: Sgpl1<Gt(ROSA)78Sor>/Sgpl1<Gt(ROSA)78Sor> PMID:17143286
- Sgsh: Sgsh<mps3a>/Sgsh<mps3a> PMID:10561464
- Shh: Shh<Dsh>/Shh<+> PMID:8270769; Shh<tm1Amc>/Shh<tm1Amc> PMID:17504941
- Sik3: Sik3<tm1a(EUCOMM)Hmgu>/Sik3<tm1a(EUCOMM)Hmgu>
- Slc35a3: Slc35a3<em1Tfric>/Slc35a3<em1Tfric> PMID:37053259
- Smurf2: Smurf2<tm1Yez>/Smurf2<tm1Yez> PMID:22045334
- Sox11: Sox11<tm1.2Vlf>/Sox11<tm1.2Vlf> PMID:20596238
- Sp7: Sp7<tm1Crm>/Sp7<tm1Crm> PMID:11792318
- Sp8: Sp8<tm1Smb>/Sp8<tm1Smb> PMID:14526104
- Spred1: Spred1<em1(IMPC)Ccpcz>/Spred1<em1(IMPC)Ccpcz>
- Tasp1: Tasp1<tm1.1Jjdh>/Tasp1<tm1.1Jjdh> PMID:16951254
- Tbx15: Tbx15<tm1Akis>/Tbx15<tm1Akis> PMID:15652702
- Tbx18: Tbx18<tm1Akis>/Tbx18<tm1Akis> PMID:15155583; Tbx18<tm1.1Akis>/Tbx18<tm1.1Akis> PMID:15155583
- Tbx6: Tbx6<em3Fzh>/Tbx6<em3Fzh> PMID:31888956
- Tcf15: Tcf15<tm1Eno>/Tcf15<tm1Eno> PMID:8955271
- Tent4a: Tent4a<tm1b(EUCOMM)Hmgu>/Tent4a<tm1b(EUCOMM)Hmgu>
- Tmem273: Tmem273<em1(IMPC)Ccpcz>/Tmem273<em1(IMPC)Ccpcz>
- Trabd2b: Trabd2b<em2(IMPC)Ccpcz>/Trabd2b<em2(IMPC)Ccpcz>
- Ttc21b (tetratricopeptide repeat domain 21B): Ttc21b<aln>/Ttc21b<aln> PMID:11818962
- Ttc28 (tetratricopeptide repeat domain 28): Ttc28<tm1b(EUCOMM)Hmgu>/Ttc28<tm1b(EUCOMM)Hmgu>
- Tulp3: Tulp3<tm1Jng>/Tulp3<tm1Jng> PMID:11406614
- Twist1: Twist1<em1(IMPC)Rbrc>/Twist1<+>
- Twsg1: Twsg1<tm1.1Mboc>/Twsg1<tm1.1Mboc> PMID:15013800
- Uncx: Uncx<tm1Akis>/Uncx<tm1Akis> PMID:10804169
- Vangl2: Vangl2<Lp>/Vangl2<Lp> PMID:13435227
- Wdr19: Wdr19<twto>/Wdr19<twto> PMID:22228095
- Wnt3a: Wnt3a<strtls>/Wnt3a<strtls> PMID:21559415; Wnt3a<em1(IMPC)Ccpcz>/Wnt3a<+>
- Wnt5a: Wnt5a<tm1Amc>/Wnt5a<tm1Amc> PMID:10021340
- Xrcc5: Xrcc5<em1(IMPC)Ccpcz>/Xrcc5<em1(IMPC)Ccpcz>
- Zfp950: Zfp950<Gt(ROSA)76Sor>/Zfp950<Gt(ROSA)76Sor> PMID:17143286
- Zic3: Zic3<tm1Bca>/Zic3<tm1Bca> PMID:11959836; Zic3<tm1Bca>/Y PMID:11959836; Zic3<tm1Bca>/Zic3<+> PMID:11959836
